# regulation of potassium ion import

Organism: Rattus norvegicus
Source: Gene Ontology annotations
Aspect: biological process
Evidence codes: ISO sequence orthology

Any process that modulates the frequency, rate or extent of potassium ion import.

Genes annotated directly (1):
- Dlg1 (discs large MAGUK scaffold protein 1): involved in, ISO

Further genes annotated to more specific terms (13):
- Wnk3 (WNK lysine deficient protein kinase 3)
- Stk39 (serine threonine kinase 39)
- Ank2 (ankyrin 2)
- Rapgef3 (Rap guanine nucleotide exchange factor 3)
- Atp1b1 (ATPase Na+/K+ transporting subunit beta 1)
- Wnk1 (WNK lysine deficient protein kinase 1)
- Mir26a1 (microRNA 26a-1)
- Mir103a2 (microRNA 103a-2)
- Wnk4 (WNK lysine deficient protein kinase 4)
- Atp1b3 (ATPase Na+/K+ transporting subunit beta 3)
- Mir103a1 (microRNA 103a-1)
- Mir30d (microRNA 30d)
- Atp1b2 (ATPase Na+/K+ transporting subunit beta 2)

Identifier: GO:1903286
Synonyms: regulation of potassium import; regulation of potassium ion uptake
Parent terms: is a regulation of potassium ion transmembrane transport
Regulates: regulates potassium ion import across plasma membrane
Child terms with annotated genes: negative regulation of potassium ion import across plasma membrane (4); positive regulation of potassium ion import across plasma membrane (9)
